# GOBP_POTASSIUM_ION_IMPORT_ACROSS_PLASMA_MEMBRANE

Organism: Mus musculus
Source: MSigDB 2026.2.Mm, GO biological process

potassium ion import across plasma membrane

Members (45):
- Abcc9 (ATP-binding cassette, sub-family C member 9)
- Ank2 (ankyrin 2, brain)
- Atp12a (ATPase, H+/K+ transporting, nongastric, alpha polypeptide)
- Atp1a1 (ATPase, Na+/K+ transporting, alpha 1 polypeptide)
- Atp1a2 (ATPase, Na+/K+ transporting, alpha 2 polypeptide)
- Atp1a3 (ATPase, Na+/K+ transporting, alpha 3 polypeptide)
- Atp1a4 (ATPase, Na+/K+ transporting, alpha 4 polypeptide)
- Atp1b1 (ATPase, Na+/K+ transporting, beta 1 polypeptide)
- Atp1b2 (ATPase, Na+/K+ transporting, beta 2 polypeptide)
- Atp1b3 (ATPase, Na+/K+ transporting, beta 3 polypeptide)
- Atp4a (ATPase, H+/K+ exchanging, gastric, alpha polypeptide)
- Atp4b (ATPase, H+/K+ exchanging, beta polypeptide)
- Dlg1 (discs large MAGUK scaffold protein 1)
- Hcn2 (hyperpolarization-activated, cyclic nucleotide-gated K+ 2)
- Hcn4 (hyperpolarization-activated, cyclic nucleotide-gated K+ 4)
- Kcnd3 (potassium voltage-gated channel, Shal-related family, member 3)
- Kcne2 (potassium voltage-gated channel, Isk-related subfamily, gene 2)
- Kcnh2 (potassium voltage-gated channel, subfamily H (eag-related), member 2)
- Kcnj1 (potassium inwardly-rectifying channel, subfamily J, member 1)
- Kcnj10 (potassium inwardly-rectifying channel, subfamily J, member 10)
- Kcnj11 (potassium inwardly rectifying channel, subfamily J, member 11)
- Kcnj12 (potassium inwardly-rectifying channel, subfamily J, member 12)
- Kcnj13 (potassium inwardly-rectifying channel, subfamily J, member 13)
- Kcnj14 (potassium inwardly-rectifying channel, subfamily J, member 14)
- Kcnj15 (potassium inwardly-rectifying channel, subfamily J, member 15)
- Kcnj16 (potassium inwardly-rectifying channel, subfamily J, member 16)
- Kcnj2 (potassium inwardly-rectifying channel, subfamily J, member 2)
- Kcnj3 (potassium inwardly-rectifying channel, subfamily J, member 3)
- Kcnj4 (potassium inwardly-rectifying channel, subfamily J, member 4)
- Kcnj5 (potassium inwardly-rectifying channel, subfamily J, member 5)
- Kcnj6 (potassium inwardly-rectifying channel, subfamily J, member 6)
- Kcnj8 (potassium inwardly-rectifying channel, subfamily J, member 8)
- Kcnj9 (potassium inwardly-rectifying channel, subfamily J, member 9)
- Kcnk5 (potassium channel, subfamily K, member 5)
- Kcnk9 (potassium channel, subfamily K, member 9)
- Kcnq1 (potassium voltage-gated channel, subfamily Q, member 1)
- Rapgef3 (Rap guanine nucleotide exchange factor (GEF) 3)
- Slc12a2 (solute carrier family 12, member 2)
- Slc12a6 (solute carrier family 12, member 6)
- Slc12a7 (solute carrier family 12, member 7)
- Stk39 (serine/threonine kinase 39)
- Wnk1 (WNK lysine deficient protein kinase 1)
- Wnk2 (WNK lysine deficient protein kinase 2)
- Wnk3 (WNK lysine deficient protein kinase 3)
- Wnk4 (WNK lysine deficient protein kinase 4)

Exact source: GO:1990573
